Organism: Drosophila melanogaster
Source: Gene Ontology annotations
Aspect: cellular component
Evidence codes: IBA biological aspect of ancestor

Genes annotated directly (2):
- ScsbetaA (Succinyl-coenzyme A synthetase beta subunit, ADP-forming): part of, IBA
- ScsbetaG (Succinyl-coenzyme A synthetase beta subunit, GDP-forming): part of, IBA

Further genes annotated to more specific terms (2):
Scsalpha1 Scsalpha2

GO term: succinate-CoA ligase complex
A heterodimeric enzyme complex, usually composed of an alpha and beta chain. Functions in the TCA cycle, hydrolyzing succinyl-CoA into succinate and CoA, thereby forming ATP or GTP.
Identifier: GO:0042709
Parent terms: is a tricarboxylic acid cycle heteromeric enzyme complex
Child terms with annotated genes: succinate-CoA ligase complex (ADP-forming) (3); succinate-CoA ligase complex (GDP-forming) (3)
